Organism: Mus musculus
Source: Mouse Genome Informatics, Mammalian Phenotype annotations of single-gene genotypes

Genes whose perturbation gives this phenotype (9):
- Anapc10 (anaphase promoting complex subunit 10): Anapc10<em1(IMPC)J>/Anapc10<+>
- Brip1 (BRCA1 interacting protein C-terminal helicase 1): Brip1<em1(IMPC)J>/Brip1<em1(IMPC)J>
- Cast (calpastatin): Cast<tm1.1(KOMP)Vlcg>/Cast<tm1.1(KOMP)Vlcg>
- Ccl4 (C-C motif chemokine ligand 4): Ccl4<em1(IMPC)Bay>/Ccl4<em1(IMPC)Bay>
- Gena155: Gena155/Gena155<+>
- Lmx1b (LIM homeobox transcription factor 1 beta): Lmx1b<Icst>/Lmx1b<Icst> PMID:24809698
- P3h1 (prolyl 3-hydroxylase 1): P3h1<tm1b(EUCOMM)Wtsi>/P3h1<tm1b(EUCOMM)Wtsi>
- Rnf13 (ring finger protein 13): Rnf13<tm1.1(KOMP)Vlcg>/Rnf13<tm1.1(KOMP)Vlcg>
- Xtol: Xtol/Xtol<+>

Phenotype: abnormal limb position
anomaly in the location or orientation of the limbs on the body relative to other body parts or axes
Identifier: MP:0012000
Parent terms: is a abnormal limb morphology
